Organism: Homo sapiens
Source: ChEA3 tissue library, retina
Content: genes co-expressed with the factor in samples of this tissue

Co-expressed genes (300):
AC024560.3, POLR1HASP, DRC8, CLEC2D, ZNF37BP, RP11-111M22.2, KIN, C2orf92, SEPTIN7P2, ENTPD1, ZBTB8B, ABCB4, CEP43, TAMM41, HEMK1, ADAT2, GATAD1, SLC25A40, PLG, TCEANC2, ZNF273, PDE10A, ZNF286B, THAP6, SFXN2,
KRABD5, PDE1B, ZNF891, MTERF1, ZDHHC15, HINFP, PACRGL, CCDC90B, C15orf40, GSDMB, TVP23A, ALG9, ZNF445, XRCC2, AC010980.2, RPP14, ABHD18, RP5-1198O20.5, FIRRM, SERTAD4BP, DTWD1, AVIL, GABPB2, FER1L5, ARL10,
ACBD7, ODF2L, PLA2G4F, SLC1A6, STK31, ZNF19, DNAH11, LTO1, MCM9, SPINK9, EFCAB3, ZBTB8A, SULT1C5P, CIMIP5, TSEN2, LINS1, ZNF430, TEX35, FSD2, RP11-646I6.3, FCRL3, PDE3B, TTC34, PGBD4, ZNF200,
KCTD19, GPR83, ANGPT4, GK5, CCN6, TBCK, IRGM, KIAA2012, PPHLN1, NEK5, ZNF788P, KEL, NOX5, CHRM5, RHD, AP002962.1, SPP2, CIBAR2, SEPTIN14, CEP164P1, KLRG1, RPS6KA5, OPRM1, CYP4A11, RP11-226E21.4,
ZNG1F, AC004076.7, ZKSCAN3, C4orf17, TPRXL, PRDM7, KPNA5, RP11-678L1.1, GOLGA2P5, BCL2L15, NANOG, CHP2, DACT3, RP11-47I22.4, LHFPL5, ARPP21, GLB1L3, FGF13, ZNF333, CFAP251, DMAC2L, CA5A, KLF8, TTC6, CYP2E1,
SLC25A34, PGBD2, ZNF774, MTCYBP14, ZNF620, IBA57, ZNF169, RDH16, LINC00680, ZNF493, LRP2BP, C1QTNF9, LRRC74B, C12orf60, GPR137C, PINLYP, USHBP1, EFHC1, DIPK2B, ADRB3, ACOXL, ALG14, PTGES3L, TPM3P9, LRRD1,
TPCN2, GPALPP1, TSPAN19, CCDC81, FHAD1, INTU, SPATA6L, FOXD4L5, PPIP5K2, RPL7L1P10, CATSPERB, RP11-15J10.8, SPN, FCRL2, ADGRF5P1, PAK1, ENPP7P8, PATE2, FAM241A, USP33, F2RL3, RP11-44D5.1, NUBPL, ZNF585A, RP11-9J18.1,
EFCAB12, DELEC1, AC027612.3, RP11-386I23.1, ZNF619, ZNF100, RP11-286N22.8, MIPOL1, NDUFAF6, PUS7L, RP11-402K9.1, ZNF471, LAX1, RP11-128B16.5, AR, TMEM45A, LHCGR, RFX4, EPPIN, EFCAB5, TMEM213, KHDC1, VENTX, FMO5, SPATA2P1,
FCRL1, ZNF556, RP11-749H20.3, ABO, ARHGAP15, AC136289.1, IDO2, NME7, NOS1, BLOC1S6, AC156455.2, KATNAL2, FUT1, RPAP2, VWA5B1, TLR10, CAPS, B4GALNT2, ANXA13, OR7D2, METTL6, ZNF26, CD101, AC008072.1, RP5-1063M23.3,
CC2D2B, DPPA4, OTOA, CTD-2206N4.4, PAXIP1, FAM221A, PCDHA4, SLC18A1, FAM227A, C12orf56, ASB4, IGSF6, RP11-568K15.1, KIAA1328, XKR4, P2RX7, HSPBAP1, RP11-167N24.3, ORC4, KCNV1, CYP4F8, FRA10AC1, BET1, ZSCAN30, GBP5,
PRDM14, NXNL2, RPS4XP5, MARCKSL1P2, LILRB4, RP11-29O13.1, AC007040.11, GTF2IRD2, TPTE2P2, DNAH6, GOLGA8R, DFFB, AP006285.1, AP006285.2, RP11-153I24.5, RP11-536C10.3, SRD5A1, CCDC30, SAMD3, SUCLG2P4, CSPG4P12, GOLGA8J, APELA, LY6G6E, ZNF480,
ERI1, GFI1B, SNTN, FRK, B3GNT5, RP11-444E17.6, RBMY2FP, ZNF546, ZNF829, MORN3, CTB-134H23.3, HOXB13, PAAF1, PRAM1, DNTTIP2, GPR26, COL28A1, FAM180B, IFT81, REDIC1, NBPF9, ACSBG1, CECR7, TMEM116, TERF1

Transcription factor: ZC3H8 (zinc finger CCCH-type containing 8)
